Compound: 2-MERCAPTONICOTINIC ACID
Species: Homo sapiens
Database: DGIdb

Targets (4):
- BAZ2B (bromodomain adjacent to zinc finger domain 2B): DTC
- EHMT2 (euchromatic histone lysine methyltransferase 2): DTC
- KDM4A (lysine demethylase 4A): DTC
- KDM4E (lysine demethylase 4E): DTC
